Organism: Homo sapiens
Source: Harmonizome dataset COMPARTMENTS Curated Protein Localization Evidence Scores
Set type: cellular component
Association: protein-cellular component associations by integrating evidence from manual literature curation
Measurement: association by literature curation

Genes (149):
- VDAC3 (voltage dependent anion channel 3)
- LRPPRC (leucine rich pentatricopeptide repeat containing)
- VAMP1 (vesicle associated membrane protein 1)
- ATF2 (activating transcription factor 2)
- MARCHF5 (membrane associated ring-CH-type finger 5)
- TOMM20 (translocase of outer mitochondrial membrane 20)
- GK (glycerol kinase)
- PSEN1 (presenilin 1)
- TOMM5 (translocase of outer mitochondrial membrane 5)
- MAVS (mitochondrial antiviral signaling protein)
- MSTO1 (misato mitochondrial distribution and morphology regulator 1)
- USP30 (ubiquitin specific peptidase 30)
- FUNDC1 (FUN14 domain containing 1)
- SIGMAR1 (sigma receptor chaperone 1)
- RSAD2 (radical S-adenosyl methionine domain containing 2)
- RHOT2 (ras homolog family member T2)
- RHOT1 (ras homolog family member T1)
- FIS1 (fission, mitochondrial 1)
- AIFM2 (AIF family member 2, ferroptosis suppressor)
- HADHB (hydroxyacyl-CoA dehydrogenase trifunctional multienzyme complex subunit beta)
- DDX3X (DEAD-box helicase 3 X-linked)
- RNF185 (ring finger protein 185)
- DHCR7 (7-dehydrocholesterol reductase)
- MYOC (myocilin)
- TOMM34 (translocase of outer mitochondrial membrane 34)
- MUL1 (mitochondrial E3 ubiquitin protein ligase 1)
- VAT1 (vesicle amine transport 1)
- RAB11FIP5 (RAB11 family interacting protein 5)
- DMPK (DM1 protein kinase)
- BAD (BCL2 associated agonist of cell death)
- LTC4S (leukotriene C4 synthase)
- PI4KB (phosphatidylinositol 4-kinase beta)
- CISD2 (CDGSH iron sulfur domain 2)
- DNM1L (dynamin 1L)
- CYB5R3 (cytochrome b5 reductase 3)
- BNIP3 (BCL2 interacting protein 3)
- MFF (mitochondrial fission factor)
- MIEF2 (mitochondrial elongation factor 2)
- MIEF1 (mitochondrial elongation factor 1)
- PLD6 (phospholipase D family member 6)
- BCL2 (BCL2 apoptosis regulator)
- CHKB (choline kinase beta)
- RMDN3 (regulator of microtubule dynamics 3)
- SPATA18 (spermatogenesis associated 18)
- SPART (spartin)
- MAOB (monoamine oxidase B)
- EMD (emerin)
- HK2 (hexokinase 2)
- HK1 (hexokinase 1)
- GDAP1 (ganglioside induced differentiation associated protein 1)
- ABCB6 (ATP binding cassette subfamily B member 6 (LAN blood group))
- MCL1 (MCL1 apoptosis regulator, BCL2 family member)
- RPS6KB1 (ribosomal protein S6 kinase B1)
- PINK1 (PTEN induced kinase 1)
- BCL2L1 (BCL2 like 1)
- OPA1 (OPA1 mitochondrial dynamin like GTPase)
- MAOA (monoamine oxidase A)
- CASP8 (caspase 8)
- GUCY2F (guanylate cyclase 2F, retinal)
- SAMM50 (SAMM50 sorting and assembly machinery component)
- TOMM70 (translocase of outer mitochondrial membrane 70)
- CYP27B1 (cytochrome P450 family 27 subfamily B member 1)
- MOAP1 (modulator of apoptosis 1)
- CPT1A (carnitine palmitoyltransferase 1A)
- RAF1 (Raf-1 proto-oncogene, serine/threonine kinase)
- STING1 (stimulator of interferon response cGAMP interactor 1)
- VDAC1 (voltage dependent anion channel 1)
- VDAC2 (voltage dependent anion channel 2)
- PPP2R2B (protein phosphatase 2 regulatory subunit Bbeta)
- COASY (Coenzyme A synthase)
- CYB5A (cytochrome b5 type A)
- TSPO (translocator protein)
- GHRHR (growth hormone releasing hormone receptor)
- ACACB (acetyl-CoA carboxylase beta)
- BID (BH3 interacting domain death agonist)
- BCL2L11 (BCL2 like 11)
- BBC3 (BCL2 binding component 3)
- MTX2 (metaxin 2)
- RAE1 (ribonucleic acid export 1)
- BMF (Bcl2 modifying factor)
- ACSL1 (acyl-CoA synthetase long chain family member 1)
- GUCY2D (guanylate cyclase 2D, retinal)
- TOMM40 (translocase of outer mitochondrial membrane 40)
- NLRX1 (NLR family member X1)
- BNIP3L (BCL2 interacting protein 3 like)
- TOMM7 (translocase of outer mitochondrial membrane 7)
- AGPAT5 (1-acylglycerol-3-phosphate O-acyltransferase 5)
- MFN2 (mitofusin 2)
- GPAM (glycerol-3-phosphate acyltransferase, mitochondrial)
- LRRK2 (leucine rich repeat kinase 2)
- KMO (kynurenine 3-monooxygenase)
- PMAIP1 (phorbol-12-myristate-13-acetate-induced protein 1)
- TOMM22 (translocase of outer mitochondrial membrane 22)
- GPAT2 (glycerol-3-phosphate acyltransferase 2, mitochondrial)
- MGARP (mitochondria localized glutamic acid rich protein)
- IFI27 (interferon alpha inducible protein 27)
- SYNE4 (spectrin repeat containing nuclear envelope family member 4)
- GK3 (glycerol kinase 3)
- SNN (stannin)
- MGST1 (microsomal glutathione S-transferase 1)
- ACSL5 (acyl-CoA synthetase long chain family member 5)
- BOK (BCL2 family apoptosis regulator BOK)
- GK2 (glycerol kinase 2)
- SH3GLB1 (SH3 domain containing GRB2 like, endophilin B1)
- SPATA19 (spermatogenesis associated 19)
- ACSL4 (acyl-CoA synthetase long chain family member 4)
- MTARC2 (mitochondrial amidoxime reducing component 2)
- ACSL6 (acyl-CoA synthetase long chain family member 6)
- LETMD1 (LETM1 domain containing 1)
- BCL2A1 (BCL2 related protein A1)
- MTARC1 (mitochondrial amidoxime reducing component 1)
- ACSL3 (acyl-CoA synthetase long chain family member 3)
- CISD1 (CDGSH iron sulfur domain 1)
- CYB5B (cytochrome b5 type B)
- BCL2L2 (BCL2 like 2)
- MTOR (mechanistic target of rapamycin kinase)
- BAK1 (BCL2 antagonist/killer 1)
- ITPR3 (inositol 1,4,5-trisphosphate receptor type 3)
- TOMM40L (translocase of outer mitochondrial membrane 40 like)
- ST20 (suppressor of tumorigenicity 20)
- GIMAP5 (GTPase, IMAP family member 5)
- PGAM5 (PGAM family member 5, mitochondrial serine/threonine protein phosphatase)
- MLXIP (MLX interacting protein)
- MTX3 (metaxin 3)
- MTX1 (metaxin 1)
- MFN1 (mitofusin 1)
- PGR (progesterone receptor)
- RETSAT (retinol saturase)
- BRI3BP (BRI3 binding protein)
- BAX (BCL2 associated X, apoptosis regulator)
- MYO19 (myosin XIX)
- AKAP1 (A-kinase anchoring protein 1)
- BCL2L10 (BCL2 like 10)
- SLC44A1 (solute carrier family 44 member 1)
- CPT1C (carnitine palmitoyltransferase 1C)
- CNP (2',3'-cyclic nucleotide 3' phosphodiesterase)
- WASF1 (WASP family member 1)
- ASS1 (argininosuccinate synthase 1)
- SYNE3 (spectrin repeat containing nuclear envelope family member 3)
- SYNJ2BP (synaptojanin 2 binding protein)
- ARMCX3 (armadillo repeat containing X-linked 3)
- GJA1 (gap junction protein alpha 1)
- SNCA (synuclein alpha)
- TOMM6 (translocase of outer mitochondrial membrane 6)
- SOX10 (SRY-box transcription factor 10)
- SARM1 (sterile alpha and TIR motif containing 1)
- TOMM20L (translocase of outer mitochondrial membrane 20 like)
- EPHA4 (EPH receptor A4)
- NUCB2 (nucleobindin 2)

Gene set: organelle outer membrane
The outer, i.e. cytoplasm-facing in a cellular organelle, lipid bilayer of an organelle envelope. (Gene Ontology, GO_0031968)
